Gene set: PMC5641361 F4
Species: Homo sapiens
Database: Enrichr library PFOCR Pathways 2023
Study: PMC5641361
Set type: genes read from a pathway figure of a published paper
Resource: https://pfocr.wikipathways.org/

Genes (9):
- ACE (angiotensin I converting enzyme)
- ACE2 (angiotensin converting enzyme 2)
- CPA3 (carboxypeptidase A3)
- CTSA (cathepsin A)
- MAS1 (MAS1 proto-oncogene, G protein-coupled receptor)
- MME (membrane metalloendopeptidase)
- MTOR (mechanistic target of rapamycin kinase)
- PDK1 (pyruvate dehydrogenase kinase 1)
- PIKFYVE (phosphoinositide kinase, FYVE-type zinc finger containing)
